# ABplppaapaa

Organism: Caenorhabditis elegans
Source: Alliance of Genome Resources curated wild-type expression

embryonic cell

Genes expressed here (3):
- egl-18 (Putative transcription factor egl-18): (Nematoda Life Stage, in situ reporter) PMID:11532911
- elt-6 (Transcription factor elt-6): (Nematoda Life Stage, in situ reporter) PMID:11532911
- ten-1 (EGF-like domain-containing protein;Teneurin-1;Tox-GHH domain-containing protein): (Nematoda Life Stage, in situ reporter) PMID:15936327

Identifier: WBbt:0006443
Parent terms: is a apoptotic cell; is a embryonic cell
